Organism: Rattus norvegicus
Source: Rat Genome Database disease ontology annotations
Evidence codes: ISO sequence orthology

Genes annotated directly (1):
- Nt5c3a (5'-nucleotidase, cytosolic IIIA): ISO from CTD; ISO from OMIM; ISO from ClinVar PMID:11369620

Disease: congenital nonspherocytic hemolytic anemia 8
A congenital nonspherocytic hemolytic anemia that has material basis in homozygous or compound heterozygous mutation in the UMPH1 gene (NT5C3A) on chromosome 7p14.
Identifier: DOID:0051007
Synonyms: CNSHA8; hemolytic anemia due to P5N deficiency; HEMOLYTIC ANEMIA DUE TO PYRIMIDINE 5' NUCLEOTIDASE DEFICIENCY; Hemolytic Anemia due to Pyrimidine 5-Prime Nucleotidase Deficiency; Hemolytic Anemia due to UMPH1 Deficiency; Hemolytic Anemia due to Uridine 5-Prime Monophosphate Hydrolase Deficiency
Parent terms: is a autosomal recessive disease; is a congenital nonspherocytic hemolytic anemia
